GO term: 3-hydroxypropionate dehydrogenase (NAD+) activity
Species: Candida albicans SC5314
Database: Gene Ontology annotations
Description: Catalysis of the reaction: 3-hydroxypropanoate + NAD+ = 3-oxopropanoate + H+ + NADH.
Identifier: GO:0047565
Parent terms: is a oxidoreductase activity, acting on the CH-OH group of donors, NAD or NADP as acceptor
Aspect: molecular function
Evidence codes: IDA direct assay; IMP mutant phenotype

Genes annotated directly (1):
- HPD1 (Hpd1p): enables, IDA PMID:24497638; IMP PMID:24497638
